Elevated expression in thalamus (brain region)
Homo sapiens, Human Protein Atlas

Genes (57):
- NTS (neurotensin): (group enriched, 59.2 nTPM)
- NTNG1 (netrin G1): (region enhanced, 164.8 nTPM)
- DMBX1 (diencephalon/mesencephalon homeobox 1): (region enhanced, 16.6 nTPM)
- SHOX2 (SHOX homeobox 2): (region enhanced, 44.8 nTPM)
- SHISA3 (shisa family member 3): (group enriched, 19.8 nTPM)
- ANPEP (alanyl aminopeptidase, membrane): (group enriched, 38.8 nTPM)
- PI3 (peptidase inhibitor 3): (group enriched, 39.8 nTPM)
- COL6A5 (collagen type VI alpha 5 chain): (group enriched, 1.2 nTPM)
- SLC35D3 (solute carrier family 35 member D3): (group enriched, 12.4 nTPM)
- WNT6 (Wnt family member 6): (group enriched, 5.4 nTPM)
- SLPI (secretory leukocyte peptidase inhibitor): (group enriched, 14.3 nTPM)
- TNFRSF8 (TNF receptor superfamily member 8): (group enriched, 1.5 nTPM)
- MMP10 (matrix metallopeptidase 10): (region enhanced, 3.8 nTPM)
- SAA1 (serum amyloid A1): (group enriched, 14.1 nTPM)
- DIO3 (iodothyronine deiodinase 3): (region enhanced, 7.9 nTPM)
- CCL8 (C-C motif chemokine ligand 8): (group enriched, 1.6 nTPM)
- TSLP (thymic stromal lymphopoietin): (region enhanced, 2.1 nTPM)
- GRID2IP (Grid2 interacting protein): (region enhanced, 72.5 nTPM)
- MMP3 (matrix metallopeptidase 3): (region enriched, 15.4 nTPM)
- CXCL3 (C-X-C motif chemokine ligand 3): (group enriched, 5.0 nTPM)
- PMCH (pro-melanin concentrating hormone): (region enhanced, 127.6 nTPM)
- KCNH4 (potassium voltage-gated channel subfamily H member 4): (group enriched, 8.5 nTPM)
- SAA2 (serum amyloid A2): (group enriched, 22.2 nTPM)
- RGS16 (regulator of G protein signaling 16): (group enriched, 275.6 nTPM)
- NMU (neuromedin U): (region enhanced, 15.4 nTPM)
- PPP1R17 (protein phosphatase 1 regulatory subunit 17): (group enriched, 34.9 nTPM)
- CD163 (CD163 molecule): (region enhanced, 112.0 nTPM)
- MMP19 (matrix metallopeptidase 19): (region enhanced, 2.7 nTPM)
- COL3A1 (collagen type III alpha 1 chain): (group enriched, 22.8 nTPM)
- PTX3 (pentraxin 3): (region enhanced, 9.1 nTPM)
- GNG13 (G protein subunit gamma 13): (group enriched, 57.7 nTPM)
- TIMP1 (TIMP metallopeptidase inhibitor 1): (region enhanced, 427.6 nTPM)
- ETV1 (ETS variant transcription factor 1): (group enriched, 74.1 nTPM)
- IBSP (integrin binding sialoprotein): (region enhanced, 4.7 nTPM)
- CHRNA2 (cholinergic receptor nicotinic alpha 2 subunit): (region enhanced, 157.4 nTPM)
- HAND1 (heart and neural crest derivatives expressed 1): (region enriched, 3.1 nTPM)
- TRBJ2-1 (T cell receptor beta joining 2-1): (region enhanced, 19.7 nTPM)
- SERPINB2 (serpin family B member 2): (region enhanced, 2.5 nTPM)
- IL10 (interleukin 10): (region enhanced, 5.7 nTPM)
- ST14 (ST14 transmembrane serine protease matriptase): (region enhanced, 19.4 nTPM)
- MYO18B (myosin XVIIIB): (group enriched, 5.3 nTPM)
- MYF6 (myogenic factor 6): (region enriched, 1.7 nTPM)
- ACP5 (acid phosphatase 5, tartrate resistant): (region enhanced, 27.0 nTPM)
- TGFBI (transforming growth factor beta induced): (group enriched, 150.1 nTPM)
- TCF7L2 (transcription factor 7 like 2): (region enhanced, 379.6 nTPM)
- GJB2 (gap junction protein beta 2): (region enhanced, 15.9 nTPM)
- MMP9 (matrix metallopeptidase 9): (region enhanced, 10.9 nTPM)
- TRBJ2-3 (T cell receptor beta joining 2-3): (region enhanced, 42.8 nTPM)
- CCL7 (C-C motif chemokine ligand 7): (region enriched, 5.0 nTPM)
- CCL3 (C-C motif chemokine ligand 3): (group enriched, 1.0 nTPM)
- MCEMP1 (mast cell expressed membrane protein 1): (group enriched, 2.9 nTPM)
- SPOCD1 (SPOC domain containing 1): (region enhanced, 24.0 nTPM)
- MARCO (macrophage receptor with collagenous structure): (region enhanced, 28.0 nTPM)
- GBX2 (gastrulation brain homeobox 2): (region enhanced, 31.5 nTPM)
- PITX2 (paired like homeodomain 2): (group enriched, 10.4 nTPM)
- LY6L (lymphocyte antigen 6 family member L): (region enhanced, 5.1 nTPM)
- DEFB1 (defensin beta 1): (group enriched, 6.6 nTPM)
